# rRNA binding

Organism: Canis lupus familiaris
Source: Gene Ontology annotations
Aspect: molecular function
Evidence codes: IBA biological aspect of ancestor; IEA electronic annotation

Binding to a ribosomal RNA.

Genes annotated directly (4):
- MRPS7 (mitochondrial ribosomal protein S7): enables, IBA
- PTCD3 (pentatricopeptide repeat domain 3): enables, IEA; IBA
- RPF2 (ribosome production factor 2 homolog): enables, IEA; IBA
- RPS9 (ribosomal protein S9): enables, IEA; IBA

Genes annotated directly: enables, IEA (37):
RPF1, MRPL20, GTPBP10, BRIX1, A0A8I3N0W2, A0A8I3RWN5, RBM34, DDX28, MRPS27, A0A8I3S6U6, RPS4X, A0A8I3PTV2, A0A8I3NM91, A0A8I3MWI6, A0A8I3PY96, RPL9, PTCD1, A0A8I3NNK8, RCC1L, A0A8I3PHW2, FASTKD2, A0A8I3Q2V8, A0A8I3N253, LOC106558887, LOC102154781,
PPAN, IMP4, A0A8I3P0W3, TACO1, A0A8I3N5V6, DDX21, A0A8I3MME4, LOC119876965, MRPL16, IMP3, A0A8I3MSV8, RBFA

Genes annotated directly: enables, IBA; IEA (4):
- ERAL1 (Era like 12S mitochondrial rRNA chaperone 1)
- UTP25 (UTP25 small subunit processome component)
- NOL12 (nucleolar protein 12)
- EMG1 (EMG1 N1-specific pseudouridine methyltransferase)

Further genes annotated to more specific terms (46):
A0A8I3PC64, MRPS18A, RPLP0, RPS13, MRPL18, CAVIN1, MRPS18C, A0A8I3PAX7, A0A8I3NKT5, A0A8I3NWX5, A0A8I3P848, A0A8I3PGP8, A0A8I3S0L3, A0A8I3MJP9, A0A8I3MVA1, MRPL11, A0A8I3NV43, DDX55, A0A8I3QX28, A0A8I3S048, RPL12, A0A8I3MZ02, A0A8I3N7W1, A0A8I3P5J5, A0A8I3P526,
LOC608750, A0A8I3MKB4, RPL37A, MDM2, RPUSD4, A0A8I3PIG4, A0A8I3SCD0, A0A8I3QWC8, NOP53, MAP3K20, BOP1, RRS1, GTF3A, TST, A0A8I3MIG3, LOC106559663, RPL23, RPS3, UTP23, A0A8I3MSN1, LOC102154393

Identifier: GO:0019843
Parent terms: is a RNA binding
Child terms with annotated genes: 5S rRNA binding (8); rRNA primary transcript binding (3); large ribosomal subunit rRNA binding (30); small ribosomal subunit rRNA binding (9)
